# structural constituent of cell wall

Organism: Candida albicans SC5314
Source: Gene Ontology annotations
Aspect: molecular function
Evidence codes: IBA biological aspect of ancestor; IMP mutant phenotype

The action of a molecule that contributes to the structural integrity of a cell wall.

Genes annotated directly (1):
- PIR1 (beta-1,3-glucan linked protein): enables, IMP PMID:15470096; IBA

Genes annotated directly: enables, IBA (9):
- CIS308
- CIS303
- CIS304
- CIS312
- PIR32 (Pir32p)
- CSP2 (Csp2p)
- CIS302
- CSP1 (Csp1p)
- CIS301

Identifier: GO:0005199
Parent terms: is a structural molecule activity
